Organism: Rattus norvegicus
Source: Rat Genome Database disease ontology annotations
Evidence codes: ISO sequence orthology

Genes annotated directly (1):
- Asxl3 (ASXL transcriptional regulator 3): ISO from OMIM; ISO from ClinVar PMID:23383720

Disease: Bainbridge-Ropers syndrome
A syndrome that is characterized by delayed psychomotor development, severe intellectual disability with poor or absent speech, hypotonia, feeding difficulties, poor growth, and dysmorphic facial features and that has material basis in heterozygous mutation in the ASXL3 gene on chromosome 18q12.
Identifier: DOID:0080893
Synonyms: ASXL3-RELATED CONDITION; ASXL3-related disorder; BRPS; SEVERE FEEDING DIFFICULTIES-FAILURE TO THRIVE-MICROCEPHALY DUE TO ASXL3 DEFICIENCY SYNDROME
Parent terms: is a autosomal dominant disease; is a syndrome; is a Growth Disorders; is a Developmental Disabilities; is a Psychomotor Disorders
